Organism: Dictyostelium discoideum
Source: Gene Ontology annotations
Aspect: biological process
Evidence codes: IEA electronic annotation

Genes annotated directly (1):
- rplP2 (60S acidic ribosomal protein P2): involved in, IEA

Further genes annotated to more specific terms (13):
pelo DDB_G0269884 gpbB ascc2 DDB_G0289583 DDB_G0272933 ascc3 HBS1 DDB_G0285529 rnf160 DDB_G0285531 DDB_G0272911 DDB_G0275581

GO term: cytoplasmic translational elongation
The successive addition of amino acid residues to a nascent polypeptide chain during protein biosynthesis in the cytoplasm.
Identifier: GO:0002182
Parent terms: is a translational elongation; part of cytoplasmic translation
Child terms with annotated genes: rescue of stalled cytosolic ribosome (13)
